Organism: Homo sapiens
Source: Probes & Drugs

Targets (43):
- TSHR (thyroid stimulating hormone receptor): biochemical pActivity 5.8
- SLCO1B3 (solute carrier organic anion transporter family member 1B3): cellular pActivity 4.94
- NFKB1 (nuclear factor kappa B subunit 1): biochemical pActivity 5.0
- ATIC (5-aminoimidazole-4-carboxamide ribonucleotide formyltransferase/IMP cyclohydrolase): biochemical pActivity 4.66
- CHUK (component of inhibitor of nuclear factor kappa B kinase complex): inhibitor
- ABCG2 (ATP binding cassette subfamily G member 2 (JR blood group)): inhibitor; biochemical pActivity 6.34
- SLCO2B1 (solute carrier organic anion transporter family member 2B1): cellular pActivity 5.52
- HPGD (15-hydroxyprostaglandin dehydrogenase): biochemical pActivity 4.85
- HIF1A (hypoxia inducible factor 1 subunit alpha): biochemical pActivity 6.65
- SLC7A11 (solute carrier family 7 member 11): inhibitor; biochemical pActivity 4.98; cellular pActivity 4.52
- TBXAS1 (thromboxane A synthase 1): cellular pActivity 4.71
- ALDH1A1 (aldehyde dehydrogenase 1 family member A1): biochemical pActivity 4.4
- PTGS2 (prostaglandin-endoperoxide synthase 2): inhibitor
- REL (REL proto-oncogene, NF-kB subunit): activator
- SLCO1B1 (solute carrier organic anion transporter family member 1B1): cellular pActivity 6.26
- CA2 (carbonic anhydrase 2): biochemical pActivity 5.2
- ABCC3 (ATP binding cassette subfamily C member 3): cellular pActivity 4.84
- RELA (RELA proto-oncogene, NF-kB subunit): biochemical pActivity 5.0
- ABCB1 (ATP binding cassette subfamily B member 1): cellular pActivity 6.04
- PTGS1 (prostaglandin-endoperoxide synthase 1): inhibitor
- AR (androgen receptor): biochemical pActivity 4.44
- SLC10A1 (solute carrier family 10 member 1): cellular pActivity 5.02
- TNF (tumor necrosis factor): biochemical pActivity 5.05
- AKR1B1 (aldo-keto reductase family 1 member B): biochemical pActivity 4.77
- REP: biochemical pActivity 5.12
- IKBKB (inhibitor of nuclear factor kappa B kinase subunit beta): inhibitor
- NFKB2 (nuclear factor kappa B subunit 2): biochemical pActivity 5.0
- MMP1 (matrix metallopeptidase 1): biochemical pActivity 4.63
- PLA2G1B (phospholipase A2 group IB): antagonist
- MEN1 (menin 1): biochemical pActivity 4.6
- MAPT (microtubule associated protein tau): biochemical pActivity 4.9
- ALOX5 (arachidonate 5-lipoxygenase): inhibitor; drug target
- CASP1 (caspase 1): biochemical pActivity 4.54
- RELB (RELB proto-oncogene, NF-kB subunit): activator
- ABCC4 (ATP binding cassette subfamily C member 4 (PEL blood group)): cellular pActivity 5.82
- ACAT1 (acetyl-CoA acetyltransferase 1): inhibitor
- HRH3 (histamine receptor H3): biochemical pActivity 5.14
- BLVRB (biliverdin reductase B): biochemical pActivity 6.36
- MAPK1 (mitogen-activated protein kinase 1): biochemical pActivity 5.2
- LMNA (lamin A/C): biochemical pActivity 7.5
- KMT2A (lysine methyltransferase 2A): biochemical pActivity 4.6
- CA1 (carbonic anhydrase 1): biochemical pActivity 5.34
- PPARG (peroxisome proliferator activated receptor gamma): agonist

Compound: SULFASALAZINE
